Gene set: PMC9196909-Table1.XLSX-DOWN Low aSyn Neuron Vs ESC-Gene
Species: Homo sapiens
Database: Enrichr library Rummagene signatures
Study: PMC9196909
Set type: gene sets mined from supplementary tables of open-access papers
Resource: https://rummagene.com/

Labelled down (1392):
AARS1, AASS, ABCE1, ABCF1, ABLIM1, ABRACL, ABTB3, ACAD8, ACOT9, ACOXL, ACSS3, ACTA1, ACTC1, ACTN1, ADAM19, ADAMTS12, ADAMTS17, ADAMTS19, ADAMTS20, ADAMTS4, ADAMTS8, ADCY2, ADGRE2, ADGRE5, ADGRG5,
ADGRG6, ADI1, ADM, ADRM1, AFF1, AFP, AGPAT2, AIMP2, AK4, AK4P3, AK6, AKAP12, AKAP7, AKR1A1, ALCAM, ALDH1B1, ALDOA, ALPL, AMD1, AMPD3, ANAPC1, ANKRD29, ANXA1, ANXA11, ANXA2,
ANXA2P2, ANXA3, ANXA5, ANXA7, AP1M2, AP1S3, APELA, APOBEC3B, APOBEC3D, APOBEC3F, APOBEC3G, APOBEC3H, APOC1, APOE, APOL1, APOL2, APRT, ARFGEF3, ARHGAP22, ARHGAP26, ARHGAP44, ARHGAP8, ARHGEF10, ARHGEF19, ARHGEF3,
ARHGEF39, ARHGEF5, ARID3B, ARPC1B, ARSJ, ASIC2, ASS1, ATF7IP2, ATG101, ATIC, ATL2, ATP1A1, ATP1A2, ATP5IF1, ATP5MC1, ATP5ME, AUNIP, AURKAIP1, AXL, AZIN1, B3GALNT1, B3GALT1, B3GNT2, B3GNT7, B4GALT5,
BACE2, BAG4, BAIAP2L1, BAK1, BAX, BCAP31, BCAT1, BCL2L12, BDNF, BEND4, BICDL2, BID, BMS1, BNC2, BOK, BOLA3, BRIX1, BSPRY, BUB1, C1GALT1, C1QBP, C1RL, CABLES1, CACNA2D3, CAD,
CALD1, CALN1, CALU, CAMKMT, CAPG, CAPN15, CAPRIN2, CARD11, CARMIL1, CARNMT1, CAST, CATSPERB, CAV1, CAVIN1, CAVIN3, CBLC, CBR1, CCBE1, CCDC137, CCDC141, CCDC169, CCDC51, CCDC80, CCDC91, CCKBR,
CCL26, CCNB1, CCNE1, CCNG1, CCT3, CCT4, CCT5, CCT6A, CD109, CD164, CD24, CD2AP, CD320, CD55, CD63, CD74, CD9, CDA, CDC123, CDC20, CDC42EP2, CDC6, CDCA7, CDCA7L, CDCP1,
CDH1, CDH3, CDK18, CDS1, CDYL, CEBPB, CEBPZ, CENPI, CENPM, CENPU, CENPW, CFAP95, CGN, CGNL1, CHAF1A, CHCHD10, CHCHD4, CHEK2, CHKA, CHML, CHODL, CHPF, CHRM3, CHST15, CHST2,
CHST9, CHSY3, CITED4, CKMT1A, CKMT1B, CLDN10, CLDN3, CLDN4, CLDN6, CLEC3B, CLIC1, CLIC6, CLMP, CLPTM1L, CLU, CLYBL, CMAS, CMBL, CNDP2, CNIH4, CNMD, CNN2, COA6, COBL, COL14A1,
COL18A1, COL1A1, COL1A2, COL23A1, COL25A1, COL26A1, COL27A1, COL8A1, COL9A3, CORO2A, COX5A, COX7C, CPNE4, CPNE7, CPNE8, CPQ, CPVL, CPXM2, CR2, CRABP1, CRB3, CRIP3, CRTAP, CRYM, CSE1L,
CSMD2, CTSC, CTSL, CTSV, CTTN, CUZD1, CYB5A, CYB5R2, CYBA, CYBRD1, CYC1, CYP11A1, CYP26A1, CYP27B1, CYP2J2, CYP2S1, DAPK2, DAXX, DAZ1, DAZ2, DAZ3, DAZ4, DAZAP1, DAZL, DBI,
DBNDD1, DCAF13, DCPH1, DCTPP1, DCUN1D5, DDIAS, DDT, DDTL, DDX10, DDX18, DDX21, DDX54, DENND1C, DENND2C, DEPDC1, DESI2, DHCR24, DHRS3, DIAPH2, DISC1, DKC1, DLGAP5, DMKN, DNAJC3, DNMT3B,
DNPH1, DOCK5, DOCK9, DOK5, DPAGT1, DPH2, DPPA4, DSC2, DSCC1, DSG2, DSP, DTX3L, DUSP2, DUSP6, DYSF, EBNA1BP2, EBP, ECE1, ECH1, ECPAS, EDA, EDARADD, EDIL3, EEF2K, EFR3A,
EGF, EGFL7, EGLN3, EHD4, EIF2AK2, EIF2AK4, EIF2S2, EIF2S3, EIF2S3B, EIF3A, EIF3B, EIF3G, EIF4A3, EIF4B, EIF4EBP1, EIF4G1, EIF5B, ELAC2, ELK3, ELOVL7, EMB, EMC6, EML4, ENO1, ENPP1,
ENPP5, ENTREP1, ENTREP2, EOGT, EPB41L2, EPB41L4B, EPCAM, EPHA1, EPHB4, EPHX1, EPHX3, EPPK1, EPRS1, EPS8L2, ERBB2, ERG, ERP29, ESCO1, ESF1, ESRP1, ESYT3, ETF1, ETS1, ETS2, ETV1,
ETV4, ETV5, EVC2, EXOSC4, EXOSC5, EXPH5, EZR, F11R, F8A1, F8A2, F8A3, FABP3, FABP5, FABP5P3, FAIM, FAM110C, FAM124A, FAM149A, FAM162A, FAM169A, FAM241A, FAR2, FASTKD4, FAU, FBL,
FBLIM1, FBXO2, FBXO27, FGD4, FGD5, FGF16, FGF19, FGF2, FGFR4, FHDC1, FHIP1A, FKBP2, FKBP5, FLII, FLNA, FLNB, FLT1, FLVCR1, FMN1, FNDC3B, FOSL1, FOXA3, FOXD3, FOXH1, FOXN3,
FOXO1, FRAS1, FST, FSTL1, FSTL4, FTL, FTSJ3, FUCA2, FUOM, FUT1, FXYD5, FZD7, G3BP1, GADD45GIP1, GAL, GALK1, GALNT17, GALNT3, GALNT7, GART, GASK1A, GCDH, GCNT1, GCNT2, GCNT4,
GFER, GFPT2, GFUS, GGCT, GINS1, GJA1, GJC1, GLB1L3, GLMP, GMDS, GNA14, GNG12, GNGT1, GNL2, GNPNAT1, GNPTAB, GOLT1A, GOT2, GPATCH4, GPC4, GPR143, GPR160, GPR176, GPR3, GPX1,
GPX3, GPX7, GRAMD2B, GRB14, GRB7, GRHL2, GRID2, GRIN2A, GRM4, GRPR, GRTP1, GRWD1, GSTP1, GTF2E1, GUCA1A, GUCA1ANB-GUCA1A, GUCY2C, GULP1, GXYLT2, GYPC, H1-3, H1-5, H2AC12, H2AC7, H2AJ,
HAPLN3, HAS2, HEATR1, HELLS, HESX1, HEXB, HEY2, HHLA1, HIVEP1, HJURP, HK1, HK2, HLA-DOA, HMBS, HMCN1, HMCN2, HMGA1, HMGN5, HMMR, HNF4G, HNRNPAB, HNRNPF, HOMER1, HOOK1, HPN,
HPS1, HS3ST3A1, HS3ST4, HS3ST5, HSD17B12, HSP90AB1, HSP90AB3P, HSP90B1, HSP90B2P, HSPA2, HSPA5, HSPA8, HSPA9, HSPB1, HSPD1, HSPG2, HTATIP2, HTR7, HYOU1, HYPK, IARS1, ICA1, ICMT, ID1, ID3,
IDO1, IER3, IFITM1, IFITM2, IFITM3, IFNLR1, IFRD2, IGFBP4, IGSF21, IKBKE, IL4R, IMP3, IMP4, IMPA2, IMPDH2, IPO4, IPO5, IPO7, IQGAP1, IQSEC2, IRAK1, IRAK3, IRF3, ISG15, ITGA1,
ITGA6, ITGB5, ITIH5, ITM2A, ITM2C, ITPR1, ITPR2, ITPR3, JADE1, JADE2, JARID2, JPH1, KANK1, KAT14, KBTBD8, KCND2, KCNG3, KCNK1, KCNK5, KCNK6, KCNN2, KCNQ5, KCTD14, KCTD8, KDF1,
KDR, KHDC1, KHDC1L, KIAA0040, KIAA0825, KIF1A, KLHL4, KLKB1, KLRG2, KPNA2, KRT18, KRT19, KRT8, KRTCAP3, L1TD1, LAD1, LAGE3, LAMA2, LAMC1, LAMC2, LAMC3, LAMTOR4, LAPTM4A, LAPTM4B, LARGE1,
LARGE2, LARP1, LCK, LDHA, LEFTY1, LHFPL2, LHX4, LIN28A, LLGL2, LMCD1, LPAR1, LPAR3, LPCAT1, LRAT, LRBA, LRP4, LRPPRC, LRRC2, LRRC59, LRRK1, LSM12, LSM3, LSR, LY6E, LYAR,
LYN, LYPD6B, MACC1, MAK16, MAL2, MAMDC2, MAP2K1, MAP3K5, MAP4, MAP7, MARVELD1, MARVELD2, MARVELD3, MATN1, MB21D2, MCM3, MCM4, MCM5, MCM6, MCTP2, MCU, MDH1, MDH2, MDN1, ME1,
MEA1, MED14, MELK, MET, METAP1, METTL13, METTL5, METTL8, MFGE8, MFHAS1, MFSD2A, MGME1, MGMT, MICOS10-NBL1, MID1IP1, MIF, MITD1, MIX23, MLEC, MME, MMP14, MOCOS, MPV17L, MRAP2, MREG,
MRPL11, MRPL14, MRPL17, MRPL28, MRPL3, MRPL32, MRPL34, MRPL37, MRPL38, MRPL4, MRPS15, MRPS2, MRPS25, MRPS26, MRPS27, MRPS30, MRPS34, MSH2, MT-CO1, MT-CYB, MT-ND2, MT-ND4, MT-ND4L, MT-ND5, MT-ND6,
MTERF1, MTFP1, MTHFD1, MTHFD1L, MTHFD2, MTHFS, MTLN, MUC3A, MUC3B, MYBBP1A, MYBL2, MYH14, MYH9, MYL12A, MYL12B, MYL7, MYL9, MYO19, MYO1C, MYO1D, MYO5C, MYOF, MYOZ3, NAA15, NACC1,
NAMPT, NANOG, NANOGP1, NANOGP8, NARS1, NASP, NAV2, NAXE, NBL1, NCAPG2, NCLN, NDUFAB1, NEK8, NFE2L1, NFE2L3, NFKBIZ, NGF, NHP2, NIBAN1, NIP7, NIPAL1, NKX1-2, NLGN4X, NLGN4Y, NLN,
NME1-NME2, NME2, NME2P1, NME4, NMRAL1, NMRK2, NOC3L, NOLC1, NOP10, NOP14, NOP16, NOP56, NOP58, NOPCHAP1, NPFFR2, NPM1, NQO1, NQO2, NR2F6, NR3C1, NR6A1, NRK, NRP2, NSD1, NSUN2,
NSUN5, NSUN5P2, NSUN7, NT5DC1, NT5DC3, NTHL1, NUCLEOLIN, NUDC, NUDT1, NUDT5, NUP35, OCIAD2, OCLN, OLFM1, OLFML2A, OLFML3, OPRD1, OSBPL10, OSBPL3, OSCAR, OSTF1, P3H2, PABPC1, PABPC3, PACSIN3,
PAICS, PAK1IP1, PALD1, PALM2AKAP2, PAMR1, PAPSS2, PAQR5, PARD6B, PARK7, PARM1, PARP14, PARP9, PATJ, PAWR, PCDH1, PCED1B, PCK2, PCNX2, PCOLCE, PCOLCE2, PCSK5, PCSK9, PDCD10, PDCD11, PDF,
PDGFA, PDHB, PDIA3, PDIA4, PDIA6, PDK1, PDLIM1, PDXK, PDZD2, PDZRN3, PELP1, PFDN6, PFKP, PFN1, PGAM1, PGAM4, PHACTR2, PHB1, PHB2, PHC1, PHGDH, PHLDA1, PIEZO1, PIEZO2, PIF1,
PIGW, PIH1D1, PIK3CB, PILRB, PIM2, PIMREG, PIP4K2A, PKP2, PLA2G12A, PLA2R1, PLAAT3, PLAC9, PLCB3, PLCG2, PLD5, PLK1, PLPP2, PLS1, PLS3, PLSCR1, PLXDC2, PLXND1, PMAIP1, PNO1, PNP,
PODXL, POLR1B, POLR1G, POLR3G, POLR3K, POMP, POU5F1, POU5F1B, PPAN, PPAN-P2RY11, PPARGC1B, PPFIBP2, PPIB, PPL, PPM1G, PPM1H, PPP1CA, PPP1R14A, PPP1R16B, PPP1R35, PPP1R3B, PPP4R4, PRDM14, PRDM5, PRDX1,
PRDX3, PRDX4, PRDX6, PRELID1, PRICKLE1, PRIM2, PRKAR1B, PRKCH, PRKCI, PRMT3, PROCR, PRPS1, PRSS8, PSAT1, PSMA5, PSMB1, PSMB3, PSMB8, PSMD5, PSMD7, PSME2, PSME3, PTBP1, PTBP3, PTER,
PTGES2, PTGES3, PTGIS, PTGR1, PTMA, PTN, PTPMT1, PTPN11, PTPN14, PTPRF, PTPRG, PTPRU, PUM3, PUS1, PUS7, PYCARD, PYCR1, PYGL, PYGO2, PYM1, QPRT, RAB11FIP1, RAB17, RAB34, RAB38,
RAB3B, RABGGTB, RAD50, RAP1GAP2, RARG, RARRES2, RARS1, RASGEF1A, RASGRF2, RASL11B, RASSF3, RBFOX3, RBM46, RBM47, RBMS1, RBMS3, RBPMS, RBPMS2, RCAN3, RCC2, REXO2, RFLNB, RFWD3, RGL3, RGS16,
RGS22, RGS9, RHBDF2, RHOD, RHOH, RHOV, RIF1, RIPOR2, RNASEH2B, RNF126, RNF135, RNF144B, RNF168, RNF26, RNLS, ROBO2, ROR1, ROR2, RPF2, RPL19, RPL22L1, RPL29, RPL35A, RPL36, RPL36A,
RPL36AL, RPL37, RPL39L, RPL8, RPLP1, RPLP2, RPP25, RPS12, RPS14, RPS18, RPS21, RPS26, RPS26P11, RPS7, RPSA, RPSA2, RRAS2, RRBP1, RRP15, RSL1D1, RTRAF, RYR1, RYR2, S100A10, S100A11,
S100A13, S1PR3, SACK1F, SACK1G, SAE1, SALL4, SAMD12, SAV1, SC5D, SCD, SCGB3A2, SCLY, SCNN1A, SCPEP1, SDAD1, SDC4, SDF2L1, SEC24D, SEL1L3, SELENOW, SEMA3A, SEMA3D, SEMA3E, SEMA6A, SEPHS1,
SERBP1, SERINC5, SERPINB3, SERPINB4, SERPINB9, SERPINH1, SETD3, SFRP1, SFRP2, SFT2D1, SFXN4, SFXN5, SH2D4A, SH3D19, SHFL, SHISA9, SIGMAR1, SIN3B, SINHCAF, SIPA1L1, SIRAL2, SIX4, SKA3, SKIL, SLC13A5,
SLC15A1, SLC16A1, SLC16A12, SLC17A9, SLC1A1, SLC1A5, SLC24A2, SLC25A39, SLC25A5, SLC27A2, SLC29A1, SLC29A2, SLC2A13, SLC2A14, SLC2A3, SLC2A4, SLC35F2, SLC38A5, SLC39A14, SLC3A2, SLC43A1, SLC50A1, SLC52A3, SLC5A6, SLC6A15,
SLC6A6, SLC7A1, SLC7A3, SLC7A5, SLC7A8, SLC9A7, SLC9C1, SLCO4C1, SLFN11, SLFN12, SLFN12L, SLFN13, SLX9, SMAD7, SMCO4, SMOC2, SMPDL3B, SNRNP40, SNRPD2, SNRPG, SNRPGP15, SNTB1, SNTG2, SNU13, SNX5,
SOCS1, SOCS2, SOCS3, SORD, SORL1, SOX13, SP110, SPATS2L, SPDL1, SPIB, SPINT1, SPOCK3, SPP1, SPRY1, SPRY4, SRD5A3, SRM, SRRM1, SSBP1, SSC4D, SSH3, SSR3, ST14, ST6GAL1, STAC,
STC1, STC2, STEAP1, STEAP1B, STEAP2, STEAP3, STIL, STOM, STON2, STX3, STXBP2, STYK1, STYX, SUCLG2, SWAP70, SYDE2, SYK, SYNDIG1, SYNE4, SYNGR2, SYNJ2, SYNPO2, SYTL2, TACC3, TACR1,
TAF1D, TAF4B, TAF9, TAFA4, TAGLN, TAGLN2, TANC1, TAP1, TAPBP, TARS1, TBC1D1, TBC1D31, TBC1D4, TC2N, TCERG1L, TCOF1, TDRP, TEAD4, TEC, TEK, TENT5B, TERF1, TERT, TESMIN, TFE3,
TFPI, TFPI2, TGFBR2, TGIF1, THBS1, THBS2, THOC6, THRB, THY1, TIMCC, TIMM13, TIMM50, TIMM8A, TIMP1, TINAGL1, TJP2, TKT, TLCD1, TMBIM1, TMC6, TMEM120B, TMEM132B, TMEM132D, TMEM144, TMEM177,
TMEM208, TMEM248, TMEM26, TMEM51, TMEM63A, TMEM92, TMTC1, TMTC3, TNFAIP2, TNFRSF10A, TNFRSF10B, TNFRSF10C, TNFRSF10D, TNFRSF11A, TNFRSF12A, TNFRSF1A, TNFRSF21, TNFRSF8, TNFSF11, TNIK, TNNI3, TNNT1, TNNT2, TOMM40, TOMM7,
TOR1A, TPD52L2, TPI1, TPM1, TPM2, TPM3, TPO, TPST2, TRABD2B, TRAF2, TRAF5, TRAM1, TRAP1, TRIM14, TRIM25, TRIM34, TRIM65, TRIM71, TRIML2, TRIP10, TRIP13, TRIP6, TRMT112, TRNP1, TRPC7,
TRPM3, TRPM6, TSLIG3A, TSPO, TSR1, TSR2, TTC39C, TTLL12, TUBA1C, TUBA4A, TUBB6, TUBG1, TUFM, TXLNG, TXN, TXNDC17, TXNDC5, TXNRD2, UBE2E2, UBE2K, UBE3D, UCK2, UGP2, UGT3A1, UGT3A2,
UGT8, UNC5B, UNC5D, UNC93B1, UQCRFS1, UQCRFS1P1, UQCRH, UQCRHL, UROD, USO1, USP2, USP44, USP53, USP9X, UST, UTP20, VAMP8, VARS1, VASH2, VASP, VAV3, VCL, VDAC1, VGLL3, VRK2,
VRTN, VSIG10, VSNL1, VWDE, WDFY2, WDHD1, WDPCP, WDR12, WDR3, WDR43, WDR89, WFDC10A, WFDC10B, WFDC2, WIF1, WWC1, WWC2, XBP1, XPOT, XRCC5, YARS1, YBX3, YIF1A, ZBTB3, ZBTB44,
ZC2HC1C, ZC3HAV1, ZFP36L2, ZIC2, ZIC5, ZMAT4, ZMPSTE24, ZNF217, ZNF239, ZNF385B, ZNF398, ZNF483, ZNF593, ZNRD2, ZSCAN10, ZWILCH, ZYX
